Organism: Homo sapiens
Source: Harmonizome dataset HPO Gene-Disease Associations
Set type: phenotype
Association: gene-phenotype associations by mapping disease genes to disease phenotypes
Measurement: association by data aggregation

Genes (8):
AVPR2 CACNA1D CYP11B1 HSD11B2 KCNJ5 NR3C2 SCNN1B SCNN1G

Gene list: decreased circulating renin level
An decreased level of renin (PRO:000013883) in the blood. (Human Phenotype Ontology, HP_0003351)
Link: http://compbio.charite.de/hpoweb/showterm?id=HP:0003351
